Organism: Mus musculus
Source: MSigDB 2026.2.Mm, GO biological process

Members (8):
- Rb1 (RB transcriptional corepressor 1)
- Ppara (peroxisome proliferator activated receptor alpha)
- Cflar (CASP8 and FADD-like apoptosis regulator)
- Krt8 (keratin 8)
- Prkaa1 (protein kinase, AMP-activated, alpha 1 catalytic subunit)
- Igf1r (insulin-like growth factor I receptor)
- Selplg (selectin, platelet (p-selectin) ligand)
- Prkaa2 (protein kinase, AMP-activated, alpha 2 catalytic subunit)

Set: GOBP_REGULATION_OF_HEPATOCYTE_APOPTOTIC_PROCESS
regulation of hepatocyte apoptotic process
Exact source: GO:1903943
